# congenital disorder of glycosylation Iaa

Organism: Rattus norvegicus
Source: Rat Genome Database disease ontology annotations
Evidence codes: ISO sequence orthology

A congenital disorder of glycosylation I that is characterized by fibroblasts with reduced dolichol profiles and enhanced accumulation of free cholesterol and has material basis in homozygous mutation in the NUS1 gene on chromosome 6q22.

Genes annotated directly (1):
- Nus1 (NUS1 dehydrodolichyl diphosphate synthase subunit): ISO from OMIM; ISO from ClinVar PMID:16199547

Identifier: DOID:0080553
Synonyms: CDG1AA; congenital disorder of glycosylation 1aa; congenital disorder of glycosylation type 1AA; congenital disorder of glycosylation type Iaa
Parent terms: is a congenital disorder of glycosylation type I; is a autosomal recessive disease
